GO term: phytochelatin-metal complex formation
Species: Candida dubliniensis CD36
Database: Gene Ontology annotations
Description: A phytochelatin metabolic process in which a metal is incorporated with phytochelatin to form a complex.
Identifier: GO:0090423
Parent terms: is a phytochelatin metabolic process
Aspect: biological process
Evidence codes: IEA electronic annotation

Genes annotated directly (1):
- GSH2 (glutathione synthase): acts upstream of or within, IEA
